Gene list: regulation of microtubule depolymerization
Species: Homo sapiens
Database: Harmonizome dataset GO Biological Process Annotations 2023
Description: Any process that modulates the frequency, rate or extent of microtubule depolymerization. (Gene Ontology, GO_0031114)
Link: http://amigo.geneontology.org/amigo/term/GO_0031114
Set type: biological process
Association: gene-biological process associations from curated gene annotations
Measurement: association by literature curation

Genes (25):
APC APC2 ARHGEF2 ATXN7 BMERB1 CAMSAP2 CIB1 CKAP2 CLASP1 CLASP2 FGF13 HDGFL3 KATNB1 MAP1A MAP1B MAP1S MID1IP1 NAV3 SPEF1 STMN2 TAOK1 TPX2 TRIM54 TRPV4 TTBK2
